# Yoon-Bellen neurodevelopmental syndrome

Organism: Mus musculus
Source: Alliance of Genome Resources disease annotations
Evidence codes: IEA electronic annotation

A syndrome characterized by onset in the first decade of highly variable neurodevelopmental phenotypes including global developmental delay, intellectual disability, seizures, hearing and visual problems, and ataxia that has material basis in homozygous or compound heterozygous mutation in the OGDHL gene on chromosome 10q11.23.

Associated genes (2):
- Ogdh (oxoglutarate (alpha-ketoglutarate) dehydrogenase (lipoamide)): implicated via orthology, IEA based on Ogdh1 (Dme)
- Ogdhl (oxoglutarate dehydrogenase-like): implicated via orthology, IEA based on Ogdh1 (Dme)

Identifier: DOID:0070468
Synonyms: YOBELN
Parent terms: is a autosomal recessive disease; is a intellectual disability; is a syndrome; is a Developmental Disease
